increased histone H2B-K119 ubiquitination during vegetative growth
Schizosaccharomyces pombe, PomBase single-locus phenotype annotations

A cellular process phenotype observed in the vegetative growth phase of the life cycle in which ubiquitination of lysine at position 119 of histone H2B is increased. Lysine 119 corresponds to the conserved C-terminal lysine of H2B.

Identifier: FYPO:0008439
Parent terms: is a increased protein ubiquitination during vegetative growth; is a abnormal histone H2B-K119 ubiquitination during vegetative growth
Child terms with annotated genes: increased histone H2B-K119 ubiquitination at subtelomeric heterochromatin during vegetative growth (1); increased histone H2B-K119 ubiquitination at pericentromeric heterochromatin during vegetative growth (1)

Genes whose perturbation gives this phenotype (2):
- htb1 (histone H2B Htb1): htb1-D67H (amino_acid_mutation, Not assayed or wild type, Western blot assay) PMID:40402811; htb1-D67A (amino_acid_mutation, Not assayed or wild type, Western blot assay) PMID:40402811; htb1-P102A (amino_acid_mutation, Not assayed or wild type, Western blot assay) PMID:40402811; 3 more
- sgf11 (SAGA complex deubiquitinating submodule subunit Sgf11): sgf11-R85A (amino_acid_mutation, Not assayed or wild type, Western blot assay) PMID:38718864; sgf11-Q64* (partial_amino_acid_deletion, Not assayed or wild type, Western blot assay) PMID:38718864; sgf11delta (deletion, Western blot assay) PMID:38718864

Further genes annotated to more specific terms (1):
pob3
